Organism: Mus musculus
Source: miEAA, GO Annotations indirect mature

microRNAs (2):
- mmu-miR-425-5p
- mmu-miR-9-5p

microRNA set: peptidyl-lysine N6-myristoyltransferase activity (GO:0018030)
